histone H3T45 kinase activity
Bos taurus, Gene Ontology annotations

Catalysis of the reaction: histone H3-threonine (position 45) + ATP = histone H3-phosphothreonine (position 45) + ADP. This reaction is the addition of a phosphate group to the threonine residue at position 45 of histone H3.

Identifier: GO:0140857
Synonyms: histone kinase activity (H3-T45 specific); histone threonine kinase activity (H3-T45 specific); histone-threonine kinase activity (H3-T45 specific)
Parent terms: is a protein serine/threonine kinase activity; is a histone H3 kinase activity
Aspect: molecular function
Evidence codes: IEA electronic annotation

Genes annotated directly (1):
- DYRK1A (dual specificity tyrosine phosphorylation regulated kinase 1A): enables, IEA
